Compound: Kinome_3200
Species: Homo sapiens
Database: DSigDB
Evidence: kinase inhibitor profiling, Roche panel

Targets (1):
- JAK2 (Janus kinase 2): Ki 3.16228 nM; Ki 0.794328 nM
